# TG(24:0/22:6(4Z,7Z,10Z,13Z,16Z,19Z)/22:5(7Z,10Z,13Z,16Z,19Z))

Organism: Homo sapiens
Source: Harmonizome dataset HMDB Metabolites of Enzymes
Set type: metabolite
Association: protein-metabolite associations by manual literature curation
Measurement: association by literature curation

Genes (34):
- PLB1 (phospholipase B1)
- MOGAT3 (monoacylglycerol O-acyltransferase 3)
- APOA1 (apolipoprotein A1)
- APOE (apolipoprotein E)
- APOA5 (apolipoprotein A5)
- MTTP (microsomal triglyceride transfer protein)
- PNLIPRP1 (pancreatic lipase related protein 1)
- MOGAT1 (monoacylglycerol O-acyltransferase 1)
- CETP (cholesteryl ester transfer protein)
- SLC27A1 (solute carrier family 27 member 1)
- CEL (carboxyl ester lipase)
- CPT2 (carnitine palmitoyltransferase 2)
- LIPF (lipase F, gastric type)
- P4HB (prolyl 4-hydroxylase subunit beta)
- PNLIPRP2 (pancreatic lipase related protein 2 (gene/pseudogene))
- LIPE (lipase E, hormone sensitive type)
- DGAT1 (diacylglycerol O-acyltransferase 1)
- CPT1A (carnitine palmitoyltransferase 1A)
- PNPLA3 (patatin like domain 3, 1-acylglycerol-3-phosphate O-acyltransferase)
- CES1 (carboxylesterase 1)
- MOGAT2 (monoacylglycerol O-acyltransferase 2)
- DGAT2 (diacylglycerol O-acyltransferase 2)
- CPT1B (carnitine palmitoyltransferase 1B)
- LIPA (lipase A, lysosomal acid type)
- LPL (lipoprotein lipase)
- PNLIP (pancreatic lipase)
- LIPG (lipase G, endothelial type)
- CD36 (CD36 molecule (CD36 blood group))
- APOA4 (apolipoprotein A4)
- APOC3 (apolipoprotein C3)
- LIPC (lipase C, hepatic type)
- APOB (apolipoprotein B)
- MGLL (monoglyceride lipase)
- PNPLA4 (patatin like domain 4, phospholipase and triacylglycerol lipase)

Link: http://www.hmdb.ca/metabolites/HMDB47698
